# CRYL1

Organism: Homo sapiens
Source: Enrichr library BioPlex 2017
Set type: proteins that physically interact with the named protein or belong to its complex
Resource: http://bioplex.hms.harvard.edu/

Genes (34):
C5orf34, CDC23, MYO9A, PKD2, ANAPC1, USP54, EIF2AK4, F2R, ANAPC5, HTT, IFT140, WRAP53, MYO5C, CEP164, TRIM32, HAUS3, WDR59, PIK3C2A, TBCD, ALMS1, STIL, SMG8, IFT122, DYNC2H1, SMG7,
HAUS5, UBR4, HOOK1, TRIM65, BRIP1, SPG11, SKIC3, USP19, PLD2
